Set: Schizoaffective Disorder
Species: Homo sapiens
Database: Enrichr library DisGeNET
Set type: genes associated with a disease
Resource: https://www.disgenet.org

Genes (107):
- ABCB1 (ATP binding cassette subfamily B member 1)
- ACKR3 (atypical chemokine receptor 3)
- ACSL6 (acyl-CoA synthetase long chain family member 6)
- ACTL7A (actin like 7A)
- ADRA1A (adrenoceptor alpha 1A)
- ADRA2B (adrenoceptor alpha 2B)
- ARHGEF10L (Rho guanine nucleotide exchange factor 10 like)
- ARSA (arylsulfatase A)
- AVP (arginine vasopressin)
- BAG1 (BAG cochaperone 1)
- BDNF (brain derived neurotrophic factor)
- BRS3 (bombesin receptor subtype 3)
- C11orf21 (chromosome 11 open reading frame 21)
- C9orf72 (C9orf72-SMCR8 complex subunit)
- CABLES1 (Cdk5 and Abl enzyme substrate 1)
- CALR (calreticulin)
- CAPN10 (calpain 10)
- CCDC102B (coiled-coil domain containing 102B)
- CD99 (CD99 molecule (Xg blood group))
- CNTNAP2 (contactin associated protein 2)
- COMT (catechol-O-methyltransferase)
- CPLX1 (complexin 1)
- CPLX2 (complexin 2)
- CSMD1 (CUB and Sushi multiple domains 1)
- CXCR6 (C-X-C motif chemokine receptor 6)
- CYP2D6 (cytochrome P450 family 2 subfamily D member 6 (gene/pseudogene))
- DAO (D-amino acid oxidase)
- DGCR (DiGeorge syndrome chromosome region)
- DIPK1A (divergent protein kinase domain 1A)
- DISC1 (DISC1 scaffold protein)
- DLX4 (distal-less homeobox 4)
- DNTT (DNA nucleotidylexotransferase)
- DRD2 (dopamine receptor D2)
- DRD3 (dopamine receptor D3)
- DRD4 (dopamine receptor D4)
- DRD5 (dopamine receptor D5)
- DTNBP1 (dystrobrevin binding protein 1)
- EDNRA (endothelin receptor type A)
- EGR3 (early growth response 3)
- EIF4EBP1 (eukaryotic translation initiation factor 4E binding protein 1)
- ERVW-4 (endogenous retrovirus group W member 4)
- FOXP2 (forkhead box P2)
- GABRR1 (gamma-aminobutyric acid type A receptor subunit rho1)
- GAD1 (glutamate decarboxylase 1)
- GAD2 (glutamate decarboxylase 2)
- GIGYF1 (GRB10 interacting GYF protein 1)
- GPR42 (G protein-coupled receptor 42)
- GRIA1 (glutamate ionotropic receptor AMPA type subunit 1)
- GRID1 (glutamate ionotropic receptor delta type subunit 1)
- GRIN1 (glutamate ionotropic receptor NMDA type subunit 1)
- H19 (H19 imprinted maternally expressed transcript)
- HFE (homeostatic iron regulator)
- HTR1B (5-hydroxytryptamine receptor 1B)
- HTR2A (5-hydroxytryptamine receptor 2A)
- IPO8 (importin 8)
- ITIH1 (inter-alpha-trypsin inhibitor heavy chain 1)
- KSR2 (kinase suppressor of ras 2)
- LMO7 (LIM domain 7)
- LPAR2 (lysophosphatidic acid receptor 2)
- LTN1 (listerin E3 ubiquitin protein ligase 1)
- MAD1L1 (mitotic arrest deficient 1 like 1)
- MED15 (mediator complex subunit 15)
- NALCN (sodium leak channel, non-selective)
- NALCN-AS1 (NALCN antisense RNA 1)
- NCKAP5 (NCK associated protein 5)
- NEUROD2 (neuronal differentiation 2)
- NEUROG1 (neurogenin 1)
- NPAS2 (neuronal PAS domain protein 2)
- NPY (neuropeptide Y)
- NR3C1 (nuclear receptor subfamily 3 group C member 1)
- NTRK1 (neurotrophic receptor tyrosine kinase 1)
- PCDH11X (protocadherin 11 X-linked)
- PCDH11Y (protocadherin 11 Y-linked)
- PCDH12 (protocadherin 12)
- PDGFRB (platelet derived growth factor receptor beta)
- PHF8 (PHD finger protein 8)
- PLA2G4A (phospholipase A2 group IVA)
- PLCB4 (phospholipase C beta 4)
- PRKCA (protein kinase C alpha)
- PRODH (proline dehydrogenase 1)
- PVALB (parvalbumin)
- RARB (retinoic acid receptor beta)
- RBM12 (RNA binding motif protein 12)
- RGS6 (regulator of G protein signaling 6)
- RIN2 (Ras and Rab interactor 2)
- RPN2 (ribophorin II)
- RTN3 (reticulon 3)
- SAFB (scaffold attachment factor B)
- SAT1 (spermidine/spermine N1-acetyltransferase 1)
- SDCCAG8 (SHH signaling and ciliogenesis regulator SDCCAG8)
- SELENBP1 (selenium binding protein 1)
- SLC1A1 (solute carrier family 1 member 1)
- SLC6A4 (solute carrier family 6 member 4)
- SLC8A1-AS1 (SLC8A1 antisense RNA 1)
- SNAP25 (synaptosome associated protein 25)
- SST (somatostatin)
- SSTR4 (somatostatin receptor 4)
- STX2 (syntaxin 2)
- SULT4A1 (sulfotransferase family 4A member 1)
- TBC1D9 (TBC1 domain family member 9)
- TBX1 (T-box transcription factor 1)
- TCF7L2 (transcription factor 7 like 2)
- TF (transferrin)
- THOP1 (thimet oligopeptidase 1)
- TMPRSS5 (transmembrane serine protease 5)
- USH1G (USH1 protein network component sans)
- UXS1 (UDP-glucuronate decarboxylase 1)
